# response to caffeine

Organism: Macaca mulatta
Source: Gene Ontology annotations
Aspect: biological process
Evidence codes: IEA electronic annotation

Any process that results in a change in state or activity of a cell or an organism (in terms of movement, secretion, enzyme production, gene expression, etc.) as a result of a caffeine stimulus. Caffeine is an alkaloid found in numerous plant species, where it acts as a natural pesticide that paralyzes and kills certain insects feeding upon them.

Genes annotated directly (1):
- RYR2 (ryanodine receptor 2): involved in, IEA

Further genes annotated to more specific terms (3):
GSTM4, RYR1, CASQ2

Identifier: GO:0031000
Parent terms: is a response to purine-containing compound; is a response to alkaloid
Child terms with annotated genes: cellular response to caffeine (4)
